# developmental and epileptic encephalopathy 42A

Organism: Homo sapiens
Source: Alliance of Genome Resources disease annotations
Evidence codes: IAGP association of genotype and phenotype

A developmental and epileptic encephalopathy characterized by onset of seizures in the first hours or days of life and global developmental delay with severely impaired intellectual development that has material basis in heterozygous mutation in the CACNA1A gene on chromosome 19p13.

Associated genes (1):
- CACNA1A (calcium voltage-gated channel subunit alpha1 A): implicated, IAGP

Identifier: DOID:0080454
Synonyms: CACNA1A-related complex neurodevelopmental disorder; DEE42; DEE42A; developmental and epileptic encephalopathy 42; early infantile epileptic encephalopathy 42; early infantile epileptic encephalopathy 42A
Parent terms: is a early infantile epileptic encephalopathy; is a autosomal dominant disease; is a developmental and epileptic encephalopathy
